# Focal Dystonia

Organism: Homo sapiens
Source: Enrichr library GeDiPNet 2023
Set type: genes associated with a disease
Resource: http://gedipnet.bicnirrh.res.in/

Genes (13):
ALDH18A1, ALDH5A1, ARX, GLRA1, GNAL, KMT2B, MAPT, PLA2G6, PRKCG, PRKRA, TH, THAP1, TOR1A
